Relations of Homo sapiens HNRNPH1P1 in curated interaction databases, through Pathway Commons

HNRNPH1P1 interacts with DDX39A (BioGRID) [PMID 32393512].